# Plumbagin

Organism: Homo sapiens
Source: DSigDB
Evidence: PubChem bioassay activity

Targets (13):
- ALDH1A1 (aldehyde dehydrogenase 1 family member A1): Potency 15.8489 uM
- GAPDH (glyceraldehyde-3-phosphate dehydrogenase)
- HPGD (15-hydroxyprostaglandin dehydrogenase): Potency 25.1189 uM
- MAPK1 (mitogen-activated protein kinase 1): Potency 5.6234 uM; Potency 7.0795 uM
- MAPT (microtubule associated protein tau): Potency 0.5623 uM; Potency 0.631 uM; Potency 2.5119 uM; Potency 3.1623 uM
- MITF (melanocyte inducing transcription factor)
- POLK (DNA polymerase kappa): Potency 10.0 uM
- PTGER2 (prostaglandin E receptor 2)
- STK33 (serine/threonine kinase 33)
- TDP1 (tyrosyl-DNA phosphodiesterase 1): Potency 1.1582 uM; Potency 2.6609 uM
- TP53 (tumor protein p53): Potency 0.7943 uM; Potency 3.9811 uM; Potency 6.3096 uM; Potency 10.0 uM
- USP1 (ubiquitin specific peptidase 1): Potency 17.7828 uM
- VDR (vitamin D receptor): Potency 0.8913 uM; Potency 7.9433 uM
